# gastric cardia adenocarcinoma

Organism: Rattus norvegicus
Source: Rat Genome Database disease ontology annotations
Evidence codes: ISO sequence orthology

Genes annotated directly (2):
- Alb (albumin): disease progression, ISO PMID:15585392
- Xrcc1 (X-ray repair cross complementing 1): susceptibility, ISO PMID:16890595

Identifier: DOID:6271
Synonyms: adenocarcinoma of cardia of stomach; adenocarcinoma of gastric cardia
Parent terms: is a gastric adenocarcinoma; is a gastric cardia carcinoma
